hyper IgE recurrent infection syndrome 2
Danio rerio, Alliance of Genome Resources disease annotations

A hyper IgE syndrome that has material basis in homozygous or compound heterozygous mutation in the DOCK8 gene on chromosome 9p24.

Identifier: DOID:0080594
Synonyms: autosomal recessive hyper-IgE recurrent infection syndrome 2; autosomal recessive hyper-IgE syndrome 2 with recurrent infections; COMBINED IMMUNODEFICIENCY DUE TO DOCK8 DEFICIENCY; DOCK8 DEFICIENCY; DOCK8-RELATED CONDITION; HIES2
Parent terms: is a autosomal recessive disease; is a hyper IgE syndrome
Evidence codes: IEA electronic annotation

Associated genes (1):
- dock8 (dedicator of cytokinesis 8): implicated via orthology, IEA based on DOCK8 (Hsa)
